Organism: Danio rerio
Source: Alliance of Genome Resources curated wild-type expression
Aspect: zebrafish anatomy

Genes expressed here (44):
- abcc6b.1 (ATP binding cassette subfamily C member 6b, tandem duplicate 1): (Segmentation:14-19 somites, RNA in situ) PMID:20596085
- ar (androgen receptor): (Pharyngula:Prim-5, RNA in situ) PMID:18816841
- ca2 (carbonic anhydrase 2): (Hatching:Long-pec, RNA in situ) PMID:26726070
- cdh17 (cadherin 17, LI cadherin (liver-intestine)): (Pharyngula:Prim-5, RNA in situ) PMID:17953490; (Pharyngula:Prim-5, RNA in situ) PMID:31160420; 1 more
- cimap1b (ciliary microtubule associated protein 1B): (Segmentation:26+ somites, RNA in situ) PMID:30948642; (Segmentation:26+ somites, RNA in situ) PMID:26827902; 2 more
- cldn15a (claudin 15a): (Hatching:Long-pec, RNA in situ) PMID:25460834; (Pharyngula:Prim-25, RNA in situ) PMID:25460834
- cobl (cordon-bleu WH2 repeat protein): (Pharyngula:Prim-5, RNA in situ) PMID:21129373
- csad (cysteine sulfinic acid decarboxylase): (Larval:Protruding-mouth, RNA in situ) PMID:22907836
- dnaaf1 (dynein axonemal assembly factor 1): (Pharyngula:Prim-5, RNA in situ) PMID:32196499
- etv5a (ETS variant transcription factor 5a): (Pharyngula:Prim-5, RNA in situ) PMID:23160512; (Segmentation:26+ somites, RNA in situ) PMID:21761484; 2 more
- fosab (Fos proto-oncogene, AP-1 transcription factor subunit b): (Hatching:Long-pec, RNA in situ) PMID:36077499
- foxj1a (forkhead box J1a): (Pharyngula:Prim-5, RNA in situ) PMID:32196499
- gmnc (geminin coiled-coil domain containing): (Pharyngula:Prim-5, RNA in situ) PMID:32196499
- hnf1ba (HNF1 homeobox Ba): (Segmentation:26+ somites, RNA in situ) PMID:21761484; (Pharyngula:Prim-5, RNA in situ) PMID:31160420
- hnf1bb (HNF1 homeobox Bb): (Segmentation:26+ somites, RNA in situ) PMID:21761484
- hnf4a (hepatocyte nuclear factor 4, alpha): (Segmentation:26+ somites, RNA in situ) PMID:21761484
- iqgap2 (IQ motif containing GTPase activating protein 2): (Hatching:Long-pec, RNA in situ) PMID:26286209; (Pharyngula:Prim-25, RNA in situ) PMID:26286209
- irx3b (iroquois homeobox 3b): (Segmentation:26+ somites, RNA in situ) PMID:21761484; (Pharyngula:Prim-5, RNA in situ) PMID:31160420
- kcnj6 (potassium inwardly rectifying channel subfamily J member 6): (Pharyngula:Prim-5, RNA in situ) PMID:34558132; (Hatching:Long-pec, RNA in situ) PMID:34558132
- mafa (MAF bZIP transcription factor a): (Pharyngula:Prim-5, RNA in situ) PMID:30719032; (Hatching:Long-pec, RNA in situ) PMID:30719032
- nherf1a (NHERF family PDZ scaffold protein 1a): (Hatching:Long-pec, RNA in situ) PMID:17953490; (Pharyngula:Prim-5, RNA in situ) PMID:17953490; 1 more
- osr2 (odd-skipped related transciption factor 2): (Pharyngula:Prim-5, RNA in situ) PMID:23913342; (Hatching:Long-pec, RNA in situ) PMID:23913342
- pax2a (paired box 2a): (Pharyngula:Prim-5, RNA in situ) PMID:17953490; (Hatching:Long-pec, RNA in situ) PMID:17953490
- pdzk1 (PDZ domain containing 1): (Pharyngula:Prim-5, RNA in situ) PMID:17953490; (Hatching:Long-pec, RNA in situ) PMID:17953490
- pou3f3a (POU class 3 homeobox 3a): (Segmentation:26+ somites, RNA in situ) PMID:21761484
- pou3f3b (POU class 3 homeobox 3b): (Segmentation:26+ somites, RNA in situ) PMID:21761484
- rfx2 (regulatory factor X, 2 (influences HLA class II expression)): (Hatching:Long-pec, RNA in situ) PMID:17953490; (Pharyngula:Prim-5, RNA in situ) PMID:32196499
- sim1a (SIM bHLH transcription factor 1a): (Segmentation:14-19 somites, RNA in situ) PMID:25542995; (Segmentation:20-25 somites, RNA in situ) PMID:25542995; 1 more
- slc13a1 (solute carrier family 13 member 1): (Larval:Protruding-mouth, RNA in situ) PMID:17953490; (Hatching:Long-pec, RNA in situ) PMID:17953490; 2 more
- slc20a1a (solute carrier family 20 member 1a): (Pharyngula:Prim-25, RNA in situ) PMID:21871448; (Pharyngula:Prim-5, RNA in situ) PMID:21871448; 2 more
- slc26a2 (solute carrier family 26 member 2): (Pharyngula:Prim-5, RNA in situ) PMID:17953490; (Hatching:Long-pec, RNA in situ) PMID:17953490
- slc2a1a (solute carrier family 2 member 1a): (Hatching:Long-pec, RNA in situ) PMID:31188030; (Larval:Protruding-mouth, RNA in situ) PMID:31188030; 1 more
- slc2a2 (solute carrier family 2 member 2): (Hatching:Long-pec, RNA in situ) PMID:31188030; (Pharyngula:Prim-5, RNA in situ) PMID:31188030
- slc39a14 (solute carrier family 39 member 14): (Hatching:Long-pec, RNA in situ) PMID:27231142; (Larval:Protruding-mouth, RNA in situ) PMID:27231142; 2 more
- slc3a1 (solute carrier family 3 member 1): (Larval:Day 5, RNA in situ) PMID:34338990; (Pharyngula:Prim-5, RNA in situ) PMID:34338990; 1 more
- slc4a2a (solute carrier family 4 member 2a): (Hatching:Long-pec, RNA in situ) PMID:17953490; (Hatching:Long-pec, RNA in situ) PMID:18787069; 4 more
- slc4a4a (solute carrier family 4 member 4a): (Segmentation:14-19 somites, RNA in situ) PMID:27406002; (Segmentation:26+ somites, RNA in situ) PMID:21761484; 6 more
- slc5a1 (solute carrier family 5 member 1): (Pharyngula:Prim-5, RNA in situ) PMID:17953490; (Hatching:Long-pec, RNA in situ) PMID:17953490
- slc5a9 (solute carrier family 5 member 9): (Pharyngula:Prim-5, RNA in situ) PMID:31188030; (Larval:Protruding-mouth, RNA in situ) PMID:31188030; 2 more
- st3gal4 (ST3 beta-galactoside alpha-2,3-sialyltransferase 4): (Larval:Day 5, RNA in situ) PMID:25534026
- st3gal7 (ST3 beta-galactoside alpha-2,3-sialyltransferase 7): (Pharyngula:Prim-25, RNA in situ) PMID:25534026
- tjp2a (tight junction protein 2a (zona occludens 2)): (Segmentation:26+ somites, RNA in situ) PMID:25460834
- trpm7 (transient receptor potential cation channel, subfamily M, member 7): (Larval:Day 5, RNA in situ) PMID:23908157; (Hatching:Pec-fin, RNA in situ) PMID:27078170; 27 more
- zmynd10 (zinc finger, MYND-type containing 10): (Pharyngula:Prim-5, RNA in situ) PMID:32196499

Structure: pronephric proximal straight tubule
Portion of the pronephric duct (or tubule as described by Wingert et al, 2007) which is just posterior to the proximal convoluted tubule.
Identifier: ZFA:0001621
Synonyms: proximal straight tubules
Parent terms: is a anatomical entity; is a duct; part of pronephric duct
